Organism: Homo sapiens
Source: miEAA, GO Annotations indirect mature

microRNAs (397):
hsa-let-7a-5p, hsa-let-7c-5p, hsa-let-7e-5p, hsa-miR-1-3p, hsa-miR-100-3p, hsa-miR-106a-3p, hsa-miR-106a-5p, hsa-miR-106b-5p, hsa-miR-1199-3p, hsa-miR-1199-5p, hsa-miR-122-5p, hsa-miR-1234-3p, hsa-miR-1237-5p, hsa-miR-124-3p, hsa-miR-1252-5p, hsa-miR-125b-5p, hsa-miR-1266-5p, hsa-miR-1268a, hsa-miR-1268b, hsa-miR-1273h-5p, hsa-miR-1277-5p, hsa-miR-128-3p, hsa-miR-1283, hsa-miR-1286, hsa-miR-1294,
hsa-miR-1296-3p, hsa-miR-130a-3p, hsa-miR-130b-3p, hsa-miR-1343-3p, hsa-miR-1343-5p, hsa-miR-135b-3p, hsa-miR-136-3p, hsa-miR-146a-3p, hsa-miR-148a-3p, hsa-miR-149-3p, hsa-miR-150-5p, hsa-miR-155-5p, hsa-miR-16-5p, hsa-miR-17-3p, hsa-miR-17-5p, hsa-miR-1825, hsa-miR-1827, hsa-miR-183-5p, hsa-miR-186-3p, hsa-miR-188-5p, hsa-miR-18a-3p, hsa-miR-1909-3p, hsa-miR-190a-3p, hsa-miR-192-5p, hsa-miR-193b-5p,
hsa-miR-196b-5p, hsa-miR-197-3p, hsa-miR-199a-5p, hsa-miR-199b-5p, hsa-miR-203a-3p, hsa-miR-204-5p, hsa-miR-20a-5p, hsa-miR-20b-3p, hsa-miR-20b-5p, hsa-miR-21-5p, hsa-miR-210-3p, hsa-miR-2114-3p, hsa-miR-2114-5p, hsa-miR-214-5p, hsa-miR-216a-3p, hsa-miR-216b-3p, hsa-miR-218-5p, hsa-miR-223-5p, hsa-miR-24-3p, hsa-miR-2467-5p, hsa-miR-2681-5p, hsa-miR-26b-5p, hsa-miR-27a-3p, hsa-miR-27b-3p, hsa-miR-27b-5p,
hsa-miR-297, hsa-miR-298, hsa-miR-301a-3p, hsa-miR-301a-5p, hsa-miR-301b-3p, hsa-miR-301b-5p, hsa-miR-302a-3p, hsa-miR-302b-3p, hsa-miR-302c-3p, hsa-miR-302d-3p, hsa-miR-302e, hsa-miR-30a-5p, hsa-miR-30b-3p, hsa-miR-30b-5p, hsa-miR-30c-1-3p, hsa-miR-30c-2-3p, hsa-miR-30c-5p, hsa-miR-30d-5p, hsa-miR-30e-5p, hsa-miR-31-5p, hsa-miR-3120-3p, hsa-miR-3122, hsa-miR-3129-3p, hsa-miR-3134, hsa-miR-3135b,
hsa-miR-3146, hsa-miR-3148, hsa-miR-3150b-3p, hsa-miR-3156-3p, hsa-miR-3159, hsa-miR-3161, hsa-miR-3163, hsa-miR-3174, hsa-miR-3184-3p, hsa-miR-3187-3p, hsa-miR-3188, hsa-miR-3200-5p, hsa-miR-320a-3p, hsa-miR-320e, hsa-miR-328-5p, hsa-miR-329-3p, hsa-miR-330-5p, hsa-miR-335-5p, hsa-miR-338-3p, hsa-miR-340-5p, hsa-miR-342-3p, hsa-miR-34a-5p, hsa-miR-34c-5p, hsa-miR-361-5p, hsa-miR-3617-3p,
hsa-miR-362-3p, hsa-miR-3650, hsa-miR-3652, hsa-miR-3662, hsa-miR-3664-3p, hsa-miR-3666, hsa-miR-3671, hsa-miR-3672, hsa-miR-3681-3p, hsa-miR-3688-3p, hsa-miR-3689a-3p, hsa-miR-3689b-3p, hsa-miR-3689c, hsa-miR-371a-5p, hsa-miR-371b-5p, hsa-miR-372-3p, hsa-miR-373-3p, hsa-miR-373-5p, hsa-miR-374a-3p, hsa-miR-375-3p, hsa-miR-378a-3p, hsa-miR-378b, hsa-miR-378c, hsa-miR-378d, hsa-miR-378e,
hsa-miR-378f, hsa-miR-378h, hsa-miR-378i, hsa-miR-382-3p, hsa-miR-383-3p, hsa-miR-3913-5p, hsa-miR-3919, hsa-miR-3921, hsa-miR-3925-3p, hsa-miR-3926, hsa-miR-3928-5p, hsa-miR-3941, hsa-miR-3973, hsa-miR-3975, hsa-miR-410-3p, hsa-miR-422a, hsa-miR-4273, hsa-miR-4282, hsa-miR-4284, hsa-miR-4292, hsa-miR-4295, hsa-miR-4301, hsa-miR-4303, hsa-miR-4308, hsa-miR-4310,
hsa-miR-4323, hsa-miR-4430, hsa-miR-4433a-3p, hsa-miR-4435, hsa-miR-4447, hsa-miR-4472, hsa-miR-4481, hsa-miR-4488, hsa-miR-4499, hsa-miR-449a, hsa-miR-449b-5p, hsa-miR-4502, hsa-miR-4503, hsa-miR-450a-1-3p, hsa-miR-4518, hsa-miR-451b, hsa-miR-4520-3p, hsa-miR-4530, hsa-miR-4534, hsa-miR-454-3p, hsa-miR-4634, hsa-miR-4638-3p, hsa-miR-4649-3p, hsa-miR-4653-5p, hsa-miR-4689,
hsa-miR-4695-3p, hsa-miR-4695-5p, hsa-miR-4697-5p, hsa-miR-4698, hsa-miR-4701-5p, hsa-miR-4710, hsa-miR-4716-3p, hsa-miR-4716-5p, hsa-miR-4719, hsa-miR-4722-5p, hsa-miR-4723-5p, hsa-miR-4728-5p, hsa-miR-4745-5p, hsa-miR-4753-5p, hsa-miR-4756-3p, hsa-miR-4768-3p, hsa-miR-4781-3p, hsa-miR-4781-5p, hsa-miR-4784, hsa-miR-4787-5p, hsa-miR-4795-3p, hsa-miR-483-5p, hsa-miR-484, hsa-miR-485-3p, hsa-miR-485-5p,
hsa-miR-486-3p, hsa-miR-494-3p, hsa-miR-497-3p, hsa-miR-501-5p, hsa-miR-5011-5p, hsa-miR-503-5p, hsa-miR-504-3p, hsa-miR-505-5p, hsa-miR-511-3p, hsa-miR-513a-5p, hsa-miR-514a-5p, hsa-miR-515-5p, hsa-miR-5189-3p, hsa-miR-518c-5p, hsa-miR-519d-3p, hsa-miR-519d-5p, hsa-miR-519e-5p, hsa-miR-520a-3p, hsa-miR-520b-3p, hsa-miR-520c-3p, hsa-miR-520d-3p, hsa-miR-520d-5p, hsa-miR-520e-3p, hsa-miR-520g-3p, hsa-miR-520h,
hsa-miR-524-5p, hsa-miR-526b-3p, hsa-miR-526b-5p, hsa-miR-532-3p, hsa-miR-539-3p, hsa-miR-548a-3p, hsa-miR-548aa, hsa-miR-548ap-3p, hsa-miR-548ar-3p, hsa-miR-548as-3p, hsa-miR-548at-3p, hsa-miR-548ay-3p, hsa-miR-548az-3p, hsa-miR-548az-5p, hsa-miR-548e-3p, hsa-miR-548e-5p, hsa-miR-548f-3p, hsa-miR-548n, hsa-miR-548p, hsa-miR-548s, hsa-miR-548t-3p, hsa-miR-548t-5p, hsa-miR-552-5p, hsa-miR-5582-3p, hsa-miR-5583-5p,
hsa-miR-5588-3p, hsa-miR-561-3p, hsa-miR-564, hsa-miR-567, hsa-miR-5690, hsa-miR-5692a, hsa-miR-5692b, hsa-miR-5692c, hsa-miR-5693, hsa-miR-5695, hsa-miR-5698, hsa-miR-5701, hsa-miR-574-5p, hsa-miR-580-3p, hsa-miR-584-5p, hsa-miR-587, hsa-miR-588, hsa-miR-590-3p, hsa-miR-590-5p, hsa-miR-597-5p, hsa-miR-599, hsa-miR-602, hsa-miR-603, hsa-miR-607, hsa-miR-6077,
hsa-miR-6078, hsa-miR-6083, hsa-miR-6089, hsa-miR-6090, hsa-miR-6124, hsa-miR-6134, hsa-miR-615-3p, hsa-miR-616-5p, hsa-miR-627-5p, hsa-miR-642b-5p, hsa-miR-646, hsa-miR-6510-5p, hsa-miR-6513-5p, hsa-miR-6516-3p, hsa-miR-652-3p, hsa-miR-665, hsa-miR-668-3p, hsa-miR-670-5p, hsa-miR-6722-3p, hsa-miR-6736-3p, hsa-miR-6740-3p, hsa-miR-6751-3p, hsa-miR-6751-5p, hsa-miR-6752-5p, hsa-miR-6758-5p,
hsa-miR-6761-5p, hsa-miR-6778-3p, hsa-miR-6779-5p, hsa-miR-6780a-5p, hsa-miR-6782-5p, hsa-miR-6783-3p, hsa-miR-6785-5p, hsa-miR-6787-3p, hsa-miR-6788-5p, hsa-miR-6791-5p, hsa-miR-6794-5p, hsa-miR-6795-5p, hsa-miR-6796-3p, hsa-miR-6798-5p, hsa-miR-6799-5p, hsa-miR-6803-5p, hsa-miR-6805-5p, hsa-miR-6806-3p, hsa-miR-6807-5p, hsa-miR-6808-5p, hsa-miR-6817-3p, hsa-miR-6823-3p, hsa-miR-6825-5p, hsa-miR-6832-5p, hsa-miR-6835-5p,
hsa-miR-6838-3p, hsa-miR-6842-5p, hsa-miR-6853-5p, hsa-miR-6856-5p, hsa-miR-6857-3p, hsa-miR-6858-5p, hsa-miR-6859-3p, hsa-miR-6867-5p, hsa-miR-6870-5p, hsa-miR-6873-3p, hsa-miR-6883-5p, hsa-miR-6884-5p, hsa-miR-6885-5p, hsa-miR-6887-5p, hsa-miR-6893-5p, hsa-miR-6895-3p, hsa-miR-7-5p, hsa-miR-7106-5p, hsa-miR-7107-5p, hsa-miR-7109-5p, hsa-miR-711, hsa-miR-7110-3p, hsa-miR-7110-5p, hsa-miR-7111-5p, hsa-miR-7157-5p,
hsa-miR-744-5p, hsa-miR-766-3p, hsa-miR-7854-3p, hsa-miR-7977, hsa-miR-8063, hsa-miR-8081, hsa-miR-8082, hsa-miR-8083, hsa-miR-8485, hsa-miR-873-3p, hsa-miR-877-3p, hsa-miR-877-5p, hsa-miR-887-3p, hsa-miR-887-5p, hsa-miR-921, hsa-miR-92a-3p, hsa-miR-93-5p, hsa-miR-937-5p, hsa-miR-939-5p, hsa-miR-940, hsa-miR-942-5p, hsa-miR-98-5p

microRNA set: protein disulfide isomerase activity (GO:0003756)
